myostatin-related muscle hypertrophy
Homo sapiens, GenCC gene-disease validity submissions

Identifier: MONDO:0013598

Genes (1):
- MSTN (myostatin): limited (autosomal recessive, Ambry Genetics); limited (autosomal recessive, PanelApp Australia) PMID:15215484
